acromicric dysplasia
Homo sapiens, DISEASES (Jensen lab), knowledge channel; confidence from 1 to 5

An osteochondrodysplasia characterized by autosomal dominant inheritance of severe short stature, short hands and feet, joint limitations, mild facial anomalies, skin thickening, and bone abnormalities including delayed bone age, cone-shaped epiphyses, shortened long tubular bones, and ovoid vertebral bodies that has material basis in heterozygous mutation in FBN1 on 15q21.1.

Identifier: DOID:0111243
Synonyms: ACMICD; acromicric skeletal dysplasia; geleophysic dwarfism
Parent terms: is a osteochondrodysplasia; is a Congenital Limb Deformities
Child terms with annotated genes: geleophysic dysplasia (2)

Genes annotated directly (1):
- FBN1 (fibrillin 1): confidence 5, MedlinePlus

Further genes annotated to more specific terms (1):
ADAMTSL2
